# lateral part of r2B

Organism: Mus musculus (genes given as human orthologs)
Source: Harmonizome dataset Allen Brain Atlas Adult Mouse Brain Tissue Gene Expression Profiles
Set type: tissue
Association: gene-tissue associations by differential expression of gene across tissues
Measurement: gene expression by in situ hybridization

High expression (61):
- PGM3 (phosphoglucomutase 3)
- TFF3 (trefoil factor 3)
- STAT2 (signal transducer and activator of transcription 2)
- DDX21 (DExD-box helicase 21)
- LYZL4 (lysozyme like 4)
- MNX1 (motor neuron and pancreas homeobox 1)
- DBH (dopamine beta-hydroxylase)
- SLC6A2 (solute carrier family 6 member 2)
- CLEC12B (C-type lectin domain family 12 member B)
- ARMCX6 (armadillo repeat containing X-linked 6)
- KRT16 (keratin 16)
- RNF183 (ring finger protein 183)
- RETSAT (retinol saturase)
- APOH (apolipoprotein H)
- PHIP (PHIP subunit of CUL4-Ring ligase complex)
- G6PC2 (glucose-6-phosphatase catalytic subunit 2)
- DTX3L (deltex E3 ubiquitin ligase 3L)
- AP1G2 (adaptor related protein complex 1 subunit gamma 2)
- SERPINE1 (serpin family E member 1)
- KCNQ4 (potassium voltage-gated channel subfamily Q member 4)
- DCTN3 (dynactin subunit 3)
- PSMB8 (proteasome 20S subunit beta 8)
- MYO5C (myosin VC)
- FKBP11 (FKBP prolyl isomerase 11)
- KIF12 (kinesin family member 12)
- MRPL21 (mitochondrial ribosomal protein L21)
- MAOA (monoamine oxidase A)
- NOL12 (nucleolar protein 12)
- HEXD (hexosaminidase D)
- TMEM150A (transmembrane protein 150A)
- GJD3 (gap junction protein delta 3)
- EPRS1 (glutamyl-prolyl-tRNA synthetase 1)
- GRAP (GRB2 related adaptor protein)
- ANTXR2 (ANTXR cell adhesion molecule 2)
- NIPBL (NIPBL cohesin loading factor)
- PIF1 (PIF1 5'-to-3' DNA helicase)
- MFNG (MFNG O-fucosylpeptide 3-beta-N-acetylglucosaminyltransferase)
- GPX4 (glutathione peroxidase 4)
- TCAIM (T cell activation inhibitor, mitochondrial)
- SNRPB2 (small nuclear ribonucleoprotein polypeptide B2)
- VEGFD (vascular endothelial growth factor D)
- EIF1AX (eukaryotic translation initiation factor 1A X-linked)
- RND3 (Rho family GTPase 3)
- TEX35 (testis expressed 35)
- BOD1 (biorientation of chromosomes in cell division 1)
- OSGIN2 (oxidative stress induced growth inhibitor family member 2)
- ATP8B1 (ATPase phospholipid transporting 8B1)
- APOA2 (apolipoprotein A2)
- ZNF420 (zinc finger protein 420)
- ACTB (actin beta)
- SUPV3L1 (Suv3 like RNA helicase)
- SALL1 (spalt like transcription factor 1)
- SEC23A (SEC23 homolog A, COPII component)
- TIMM10 (translocase of inner mitochondrial membrane 10)
- HDDC2 (HD domain containing 2)
- APLP1 (amyloid beta precursor like protein 1)
- C2orf76 (chromosome 2 open reading frame 76)
- RRAGA (Ras related GTP binding A)
- ORAI1 (ORAI calcium release-activated calcium modulator 1)
- SCGB3A1 (secretoglobin family 3A member 1)
- MCAM (melanoma cell adhesion molecule)

Low expression (197):
RBM44, CRY1, GSC2, FAM217B, GTF2A1, SLC12A1, EGLN3, KNL1, ADAM20, PCDHGB6, OR1I1, P2RY1, CDC25C, PCDHGA7, MMP21, CCDC175, RHBG, ZNF267, TFAP2E, ACOT1, MEIOC, SPACA1, RGS9BP, PCSK4, IZUMO1R,
SLC12A4, SLC17A4, PHETA2, HES1, SPATA25, SLC6A16, OR8D4, PBX1, TAS2R10, OR7C1, TCEAL7, SLCO1B3, KLRB1, PLGRKT, USP43, FCGBP, FAM110D, P2RY6, CCR8, SPIN4, VAX1, AGMO, UBA1, DTX2, OIP5,
NFYA, TRIP13, POLQ, CYSLTR2, TICAM1, CCDC27, E2F5, CRADD, GNG10, BSX, CLRN1, PKHD1L1, MLIP, MIXL1, ADRA2B, UBE2W, ADGRF1, DENND10, WIF1, TBC1D21, YDJC, FOXG1, ITGA8, ITIH1, RUNX3,
OR10P1, CCL25, CYP17A1, SLURP1, HIC1, TDO2, POF1B, TRAF4, MEI1, RAMP1, TYRP1, SLC6A18, HPSE2, RTN4RL1, SNORC, HIPK4, LHX2, CRHR2, FSHR, FOXL1, KCNG3, JUND, ASXL3, NOD2, SLC37A1,
CNTLN, EGR3, HSCB, OPN4, FIRRM, POU4F3, PCDHGA1, SLC8B1, TAF12, ZC3H6, TNFAIP8, MTR, TXNDC2, CRLS1, ACVR1C, HPDL, CEP112, VPS51, C16orf95, ALPK1, CD300C, KIF26A, NRTN, KRT15, OSMR,
MYL12B, BOLL, ARX, ITLN1, PCDHB5, CXorf65, CENPK, ZNF667, TMEM220, SLC26A3, FEZF1, CPA3, NALCN, ZBTB39, OSR2, C9orf40, EN2, IL6, DGKZ, TRAIP, A1CF, CDON, ADAMTSL1, CD109, FBXL7,
ALAS2, VANGL1, RWDD3, TRAT1, SAA2-SAA4, ANG, SPTB, TDP1, CHP2, TTLL6, ATOH8, COQ8B, MARCHF1, PTPRT, ALPI, CCL5, WT1, SSU72, AP4M1, GAL3ST2, CLEC4G, IGFBP1, TWIST2, TAS1R2, UGT2B7,
PIK3CG, APOA5, ZP3, ADORA2A, COQ4, NAPEPLD, ZP2, PMCH, FREM1, CLEC4A, ARL4A, GPR35, TMEM107, TNS3, PRELID2, PRDM1, IL36A, IYD, C8orf76, REM1, ZNF729, SPATA31G1
